# poor grooming

Organism: Mus musculus
Source: Mouse Genome Informatics, Mammalian Phenotype annotations of single-gene genotypes

below average standard of cleaning and/or keeping outward appearance tidy (self, mate or offspring)

Genes whose perturbation gives this phenotype (10):
- Lmna (lamin A): Lmna<Gt(S7-1F1)Sor>/Lmna<Gt(S7-1F1)Sor> PMID:21818413
- Ube3b (ubiquitin protein ligase E3B): Ube3b<tm1a(EUCOMM)Hmgu>/Ube3b<tm1a(EUCOMM)Hmgu> PMID:30808755
- Nox3 (NADPH oxidase 3): Nox3<het-5J>/Nox3<het-5J>
- Gabra1 (gamma-aminobutyric acid type A receptor subunit alpha 1): Gabra1<tm1Twr>/Gabra1<tm1Twr> PMID:11331371
- Syne1 (spectrin repeat containing, nuclear envelope 1): Syne1<tm1.1Mcn>/Syne1<tm1.1Mcn> PMID:19008300
- Hmox1 (heme oxygenase 1): Hmox1<tm1Poss>/Hmox1<tm1Poss> PMID:9380735
- Slc9a1 (solute carrier family 9 (sodium/hydrogen exchanger), member 1): Slc9a1<tm1Smb>/Slc9a1<tm1Smb> PMID:10199808
- Arid5b (AT-rich interaction domain 5B): Arid5b<tm1Pjh>/Arid5b<tm1Pjh> PMID:11483573
- Epg5 (ectopic P-granules 5 autophagy tethering factor): Epg5<tm1Ygz>/Epg5<tm1Ygz> PMID:23479740
- Sftpc (surfactant associated protein C): Sftpc<tm1Swg>/Sftpc<tm1Swg> PMID:12519727

Identifier: MP:0001443
Parent terms: is a abnormal grooming behavior
